Gene list: Sputum
Species: Homo sapiens
Database: Enrichr library Jensen TISSUES
Set type: genes or proteins expressed in a tissue or cell type
Resource: http://tissues.jensenlab.org/

Genes (51):
SLPI, SFTPD, CD40LG, HTRA3, SMOX, INHA, CRP, MS4A2, POSTN, EPX, RNASE3, IL5, A2M, CD8A, CD79A, PRTN3, IL10, IL4, HSPD1, IL6, MPO, IL1B, PDZD11, MMP9, FLNC,
SUMF2, CDKN2A, MUC5B, TIMP1, CES3, CCL11, DNASE1, RNASE2, MMP8, CAMP, ALB, CCL5, IFNG, SCGB1A1, SERPINA1, ELANE, CFTR, TNF, HSF4, IL13, CXCL8, CD4, CTSG, IL17A, TBC1D31,
MUC5AC
